Synaptic term: regulation of postsynaptic membrane neurotransmitter receptor levels
Species: Homo sapiens
Database: SynGO expert annotations, shown on human orthologs
Identifier: GO:0099072
Parent terms: under process in the postsynapse
Child terms with annotated genes: neurotransmitter receptor localization to postsynaptic specialization membrane (58); exocytic insertion of neurotransmitter receptor to postsynaptic membrane (8); postsynaptic neurotransmitter receptor diffusion trapping (8); postsynaptic neurotransmitter receptor endocytosis (54)

Genes annotated directly (46):
- STX4 (syntaxin 4): (Intact tissue, Cultured neurons, Genetic transformation, Confocal, Whole-cell patch clamp, Field recordings) PMID 29874582
- HSP90AA1 (heat shock protein 90 alpha family class A member 1): (Intact tissue, Antagonist / agonist, Whole-cell patch clamp) PMID 15152036
- ATG5 (autophagy related 5): (Intact tissue, Cultured neurons, Genetic transformation, Antibody, Confocal, Optical physiology, Electrophysiology) PMID 36217825
- NRXN3 (neurexin 3): (Intact tissue, Cultured neurons, Genetic transformation, Confocal, Electrophysiology) PMID 26030848
- RALBP1 (ralA binding protein 1): (Cultured neurons, Genetic transformation, RNAi / shRNA, Over-expression, Antagonist / agonist, Antibody, Confocal, Whole-cell patch clamp, IP + WB/MSMS) PMID 19823667
- FRRS1L (ferric chelate reductase 1 like): (Intact tissue, RNAi / shRNA, Over-expression, Whole-cell patch clamp) PMID 28675162
- NSG2 (neuronal vesicle trafficking associated 2): (Cultured neurons, Intact tissue, Genetic transformation, Over-expression, Confocal, Whole-cell patch clamp) PMID 30680309
- CACNG8 (calcium voltage-gated channel auxiliary subunit gamma 8): (Intact tissue, Genetic transformation, Electron Microscopy) PMID 17074043
- YWHAE (tyrosine 3-monooxygenase/tryptophan 5-monooxygenase activation protein epsilon): (Cultured neurons, Antagonist / agonist, Antibody, Confocal, IP + WB/MSMS) PMID 19477150
- SNX6 (sorting nexin 6): (Intact tissue, Cultured neurons, Genetic transformation, Over-expression, Antibody, Confocal, Electrophysiology) PMID 28134614
- CNTNAP2 (contactin associated protein 2): (Cultured neurons, Genetic transformation, Confocal, Microscopy) PMID 25918374
- SHROOM4 (shroom family member 4): (Cultured neurons, Intact tissue, Antibody, RNAi / shRNA, Confocal, Biochemical fractionation, Y2H, Whole-cell patch clamp) PMID 28262662
- PORCN (porcupine O-acyltransferase): (Intact tissue, Cultured neurons, Genetic transformation, RNAi / shRNA, Antibody, Whole-cell patch clamp, Field recordings, Western blot, Biochemical fractionation) PMID 26776514
- DLG3 (discs large MAGUK scaffold protein 3): (Intact tissue, Cultured neurons, Genetic transformation, RNAi / shRNA, Confocal, Whole-cell patch clamp, Electrophysiology) PMID 17046693
- CLPTM1 (CLPTM1 regulator of GABA type A receptor forward trafficking): (Cultured neurons, RNAi / shRNA, Over-expression, Confocal, Whole-cell patch clamp) PMID 29395912
- CTNND1 (catenin delta 1): (Intact tissue, Cultured neurons, Over-expression, Antibody, Confocal, Electrophysiology, Western blot) PMID 18602475
- EPS8 (EGFR pathway substrate 8, signaling adaptor): (Intact tissue, Antagonist / agonist, Antibody, Whole-cell patch clamp, Western blot, Biochemical fractionation) PMID 27450093
- SYT3 (synaptotagmin 3): (Cultured neurons, Genetic transformation, RNAi / shRNA, Antibody, Confocal, IP + WB/MSMS) PMID 30545844
- SST (somatostatin): (Intact tissue, Cultured neurons, Genetic transformation, Over-expression, Antagonist / agonist, Antibody, Wide-field fluorescence, Whole-cell patch clamp) PMID 32049026
- ERBIN (erbb2 interacting protein): (Cultured neurons, Genetic transformation, Confocal, Microscopy, Electrophysiology) PMID 23354328
- EFNB2 (ephrin B2): (Intact tissue, Cultured neurons, Genetic transformation, Antibody, Electron Microscopy, Confocal, Microscopy, Field recordings, Electrophysiology) PMID 11754836
- PRKN (parkin RBR E3 ubiquitin protein ligase): (Cultured neurons, Non-neuronal tissue, RNAi / shRNA, Over-expression, Whole-cell patch clamp, Western blot, IP + WB/MSMS) PMID 25316086
- CTNND2 (catenin delta 2): (Intact tissue, Cultured neurons, Over-expression, Antibody, Confocal, Western blot, Biochemical fractionation, IP + WB/MSMS) PMID 17687028
- ZDHHC5 (zDHHC palmitoyltransferase 5): (Cultured neurons, RNAi / shRNA, Confocal) PMID 26334723
- RAP2A (RAP2A, member of RAS oncogene family): (Intact tissue, Over-expression, Two-photon microscopy, Whole-cell patch clamp) PMID 15953419
- IGSF11 (immunoglobulin superfamily member 11): (Cultured neurons, RNAi / shRNA, Over-expression, Confocal, Whole-cell patch clamp) PMID 26595655
- DRD4 (dopamine receptor D4): (Intact tissue, Cultured neurons, Antagonist / agonist, Wide-field fluorescence, Whole-cell patch clamp, Western blot) PMID 14586014
- PDLIM4 (PDZ and LIM domain 4): (Cultured neurons, Non-neuronal tissue, Over-expression, Confocal, IP + WB/MSMS) PMID 15456832
- SNX27 (sorting nexin 27): (Intact tissue, Cultured neurons, Genetic transformation, RNAi / shRNA, Over-expression, Field recordings, Western blot) PMID 23524343; (Cultured neurons, Genetic transformation, Antibody, Confocal) PMID 21300787
- STX12 (syntaxin 12): (Intact tissue, Cultured neurons, Over-expression, Confocal, Whole-cell patch clamp) PMID 15448273
- CACNG2 (calcium voltage-gated channel auxiliary subunit gamma 2): (Intact tissue, Cultured neurons, Genetic transformation, Over-expression, Electron Microscopy, Confocal, Whole-cell patch clamp, Electrophysiology, Western blot, Protein-protein interaction) PMID 11140673
- PPFIA1 (PPFI scaffold protein A1): (Cultured neurons, Over-expression, Antibody, Wide-field fluorescence) PMID 11931740
- INPP4A (inositol polyphosphate-4-phosphatase type I A): (Intact tissue, Genetic transformation, Antibody, Biochemical fractionation, Western blot) PMID 20463662
- GRID2 (glutamate ionotropic receptor delta type subunit 2): (Cultured neurons, Genetic transformation, Whole-cell patch clamp) PMID 34135511
- SLC9A6 (solute carrier family 9 member A6): (Cultured neurons, Genetic transformation, Antagonist / agonist, Antibody, Confocal, Whole-cell patch clamp) PMID 31175985
- AGAP3 (ArfGAP with GTPase domain, ankyrin repeat and PH domain 3): (Intact tissue, Cultured neurons, RNAi / shRNA, Over-expression, Antibody, Confocal, IP + WB/MSMS) PMID 23904596
- KIF21B (kinesin family member 21B): (Intact tissue, Cultured neurons, Genetic transformation, Over-expression, Antibody, Electron Microscopy, Confocal, Y2H, IP + WB/MSMS) PMID 29949770
- DRD5 (dopamine receptor D5): (Intact tissue, Antagonist / agonist, Whole-cell patch clamp, Western blot, Biochemical fractionation) PMID 16914681
- TFRC (transferrin receptor): (Cultured neurons, Genetic transformation, Antibody, Confocal, Western blot) PMID 26880306
- CPT1C (carnitine palmitoyltransferase 1C): (Intact tissue, Cultured neurons, Genetic transformation, Over-expression, Antibody, Confocal, Whole-cell patch clamp, Western blot) PMID 26338711
- GRID1 (glutamate ionotropic receptor delta type subunit 1): (Cultured neurons, Intact tissue, Genetic transformation, Whole-cell patch clamp) PMID 34135511
- FLOT2 (flotillin 2): (Cultured neurons, Genetic transformation, RNAi / shRNA, Over-expression, Confocal) PMID 27993509
- ALS2 (alsin Rho guanine nucleotide exchange factor ALS2): (Intact tissue, Cultured neurons, Non-neuronal tissue, Genetic transformation, Confocal, Western blot, IP + WB/MSMS, Whole-cell patch clamp) PMID 17093100
- CAMK2G (calcium/calmodulin dependent protein kinase II gamma): (Cultured neurons, Antibody, RNAi / shRNA, Confocal) PMID 35290589
- GRID2IP (Grid2 interacting protein): (Intact tissue, Genetic transformation, Whole-cell patch clamp) PMID 18509461
- PRKCI (protein kinase C iota): (Intact tissue, Cultured neurons, RNAi / shRNA, Antagonist / agonist, Confocal, Whole-cell patch clamp, Western blot) PMID 23511975

Further genes annotated to more specific terms (121):
DLG2, NBEA, CALY, RNF220, VAMP2, RAPSN, CAMK2A, RNF34, ERBB2, LRP1, ATAD1, NUMB, DAG1, GABARAP, DRD3, CACNG3, AP2M1, IQSEC2, GSG1L, CACNA2D2, LGI1, LHFPL4, OGT, AKAP5, AP3M1,
CPLX1, PICK1, ERBB4, RAB11FIP5, KALRN, SLC12A5, CNIH3, ARC, GNAI1, NPTX1, NPTXR, TMUB1, TRAF6, AP2B1, NEDD4L, OPHN1, EPB41L3, STX3, PAK3, RDX, SYNJ1, MAP2K1, NPTX2, RABEP1, ITGB3,
NRG1, CYLD, CACNG7, RAPGEF4, RAB5A, TMEM108, HPCA, LPAR1, EPB41L1, PAK2, CBLB, TSPAN7, GPC6, GPSM2, USP6, MDM2, C1QL2, ADAM22, SNAP47, ZDHHC2, SNAP23, SYNE1, SH3GLB2, SUSD4, DLG1,
SIRT2, TNIK, GPHN, SHISA6, VAC14, PIP5K1C, MMP9, C1QL3, NETO1, MIB2, GPC4, NETO2, RAP1A, KIF2C, PAK1, MAGI2, SACM1L, HIP1, HAP1, HRAS, RALA, ITGB1, VWC2, ADAM10, PACSIN1,
SCRIB, OLFM2, RNF216, PRKCZ, EPS15, OLFM1, NEDD4, VPS26B, MYO6, GHSR, GIT1, TAMALIN, EXOC4, NCDN, USP46, AP2S1, PPP3R1, GSK3B, IQSEC1, DLG4, SYT17
